# BIOCARTA_WNT_LRP6_PATHWAY

Organism: Rattus norvegicus
Source: MSigDB C2, Enrichment Map gene sets
Note: members projected from human orthologs

Genes (5):
Dkk1, Dkk2, Fzd1, Wnt8a, Wnt8b
